# nucleoside triphosphate diphosphatase activity (GO:0047429)

Organism: Homo sapiens
Source: miEAA, GO Annotations indirect mature

microRNAs (111):
hsa-let-7a-5p hsa-let-7b-5p hsa-let-7c-5p hsa-let-7e-5p hsa-miR-1-3p hsa-miR-106b-5p hsa-miR-1226-3p hsa-miR-1287-5p hsa-miR-1324 hsa-miR-136-5p hsa-miR-149-5p hsa-miR-17-5p hsa-miR-1915-3p hsa-miR-192-5p hsa-miR-194-3p hsa-miR-215-5p hsa-miR-221-5p hsa-miR-25-3p hsa-miR-26b-5p hsa-miR-298 hsa-miR-3064-3p hsa-miR-3135b hsa-miR-3136-3p hsa-miR-3156-5p hsa-miR-3189-5p
hsa-miR-342-5p hsa-miR-34a-5p hsa-miR-3616-5p hsa-miR-3679-3p hsa-miR-3692-5p hsa-miR-370-3p hsa-miR-378a-3p hsa-miR-378b hsa-miR-378c hsa-miR-378d hsa-miR-378e hsa-miR-378f hsa-miR-378h hsa-miR-378i hsa-miR-3918 hsa-miR-3938 hsa-miR-3974 hsa-miR-422a hsa-miR-4252 hsa-miR-4293 hsa-miR-433-5p hsa-miR-4433a-3p hsa-miR-4638-3p hsa-miR-4664-5p hsa-miR-4683
hsa-miR-4685-5p hsa-miR-4709-5p hsa-miR-4715-3p hsa-miR-4729 hsa-miR-4738-3p hsa-miR-4758-3p hsa-miR-4768-3p hsa-miR-4775 hsa-miR-4786-5p hsa-miR-4793-3p hsa-miR-4793-5p hsa-miR-4794 hsa-miR-4795-5p hsa-miR-500b-3p hsa-miR-505-3p hsa-miR-508-5p hsa-miR-513b-3p hsa-miR-519a-3p hsa-miR-519b-3p hsa-miR-519c-3p hsa-miR-5580-5p hsa-miR-5696 hsa-miR-5699-5p hsa-miR-573 hsa-miR-615-3p
hsa-miR-616-3p hsa-miR-637 hsa-miR-6502-3p hsa-miR-6512-3p hsa-miR-661 hsa-miR-664a-5p hsa-miR-6716-3p hsa-miR-6720-5p hsa-miR-6741-5p hsa-miR-6748-5p hsa-miR-6751-5p hsa-miR-6752-5p hsa-miR-6764-5p hsa-miR-6784-3p hsa-miR-6803-5p hsa-miR-6807-5p hsa-miR-6835-5p hsa-miR-6837-5p hsa-miR-6840-5p hsa-miR-6842-5p hsa-miR-6849-3p hsa-miR-6852-5p hsa-miR-6862-3p hsa-miR-6869-5p hsa-miR-6888-5p
hsa-miR-6893-3p hsa-miR-7110-5p hsa-miR-7155-3p hsa-miR-7161-3p hsa-miR-766-3p hsa-miR-7703 hsa-miR-8073 hsa-miR-8081 hsa-miR-93-3p hsa-miR-93-5p hsa-miR-98-5p
